Organism: Homo sapiens
Source: ChEA3 tissue library, hematopoietic
Content: genes co-expressed with the factor in samples of this tissue

Co-expressed genes (300):
LILRB2 ZNF703 CSF1R LILRB1 TNFRSF1B LYPD2 ZMYND15 FCGR3A LRRC25 COTL1 LILRA1 FGD2 RP11-120K18.3 MS4A7 FCGR2C CROCC2 GPBAR1 AC079325.6 CYP4F22 KNDC1 RP11-603B24.6 MS4A14 CD1C FGL2 CTSS
C10orf105 CDH23 SLC2A6 SERPINA1 VIPR1 CASP5 GPR20 PSAP SLC15A3 CSK TYMP TCIRG1 HLA-DPA1 FGR LYNX1 SECTM1 RXRA HCK EHBP1L1 MED15P5 ARAP1 MTCYBP27 IL10RA SH2B2 SH3BP2
ADAP2 SLC7A7 RNASET2 TNFSF13 ABI3 SEPTIN9 PLXNB2 UNC93B1 LST1 NLRP6 PITPNM1 SAMHD1 HSPA7 SIGLEC10 RARA CDKN1C LYN NIFKP7 MPEG1 HLA-DQA2 NAPSB ARHGEF1 RP11-14J7.7 ITGAL MTCO1P7
IL17RA GIMAP8 CST3 STAT6 STK10 TMEM63C RAPGEF1 CLEC4F ARHGEF10L NAGK HVCN1 WFIKKN2 CD300E HLA-DRB1 FAM110A CYTH1 TNFAIP2 LFNG ARHGAP27 ADCY7 NLRP1 SCIMP ALOX5 ZMIZ2 LILRA3
PECAM1 PLEKHO1 CTSH TLR6 SLC12A9 GMIP RP11-241F15.7 RP5-966M1.6 ARHGAP30 MAFB CYRIA DOK2 CD37 ITGAX SLC11A1 CX3CR1 LILRB3 PILRA PPP1R9B LGALS2 ADA2 HLA-B GNAI2 LILRA6 RGS7
FCGR1A CD48 SPI1 CEBPB ARRB2 TLR8 CEBPD LIMD2 KCNC3 HLA-DQB1 PDK4 PRKACA NCF2 NOD2 HLA-DQA1 EFHD2 BLK AC009892.9 HES4 HSPE1P18 CH25H TBC1D9 CD86 HK3 C5AR1
RAB24 ZBTB7B THEMIS2 KIAA0513 NEURL1 PTPRJ CTD-2017D15.1 CYTH4 HLA-E CFP IZUMO4 UNC119 WAS VAV2 SUZ12P1 CTSZ FKBP1A SNRPGP7 VASP ARHGAP45 ITGB2 TMC6 KCNQ1 IL13RA1 PSMB9
SERPINF2 TNFRSF14 FCN1 CES1P1 VOPP1 RIN3 FYB1 CD68 MYD88 HLA-C LOC100421166 AC013264.1 CD101 PPP1R1A PLCB2 RGS19 TYK2 HCLS1 OAS1 SH3BP1 BTBD7P2 FHOD1 NFAM1 CIITA PGAM1P12
ZNF710 FCMR BMF VSIR RP11-268I9.4 CARD11 WARS1 RP11-47G11.2 IL4R TNFRSF8 CES2 C9orf152 CD300LF KIFC2 RNF166 TMSB10 CTD-2192J16.22 SIGLEC9 NAAA PTPRO TFE3 CORO1B SFTPD PTPN6 TTYH2
SNX18 CHCHD10 IGHM ARPC1B ZBTB7A IFI30 ARHGEF11 HMGN1P4 TYROBP INAFM1 NADK SLC43A2 OLIG1 CCDC88B RIPOR2 MARCO ZFP36L1 CD1B TGIF2P1 SIT1 AE000658.25 RAP1GAP2 PNPLA6 RP3-468K18.5 KCNK13
RP4-583P15.15 AP1S2 CARD9 AIF1 CYBA FCGR2B CALHM2 CBX7 NOTCH2 SLC49A3 FTLP13 NCOR2 FCER2 HLA-DPB1 FCRLA NPEPL1 ABCA7 TRDV3 CLEC12A LRCH4 SIGLEC16 ZPR1 S100A4 CYBB PRRG3
MGAT1 TFDP3 CD79A RP11-746M1.2 TNFSF12 LSP1 SPTBN5 MS4A1 OGFR FAM53B ALDH3B1 SIRPB1 DENND4B SLAMF8 HLA-DQB2 RELT TMEM191B PARP12 RNPEPL1 FMNL1 PLEC PPP1R12C RP1-172N19.1 ABR PTGER2

Transcription factor: POU2F2 (POU class 2 homeobox 2)
